Organism: Homo sapiens
Source: Enrichr library lncHUB lncRNA Co-Expression
Set type: genes whose expression correlates most with the named gene across public RNA-seq samples
Resource: https://amp.pharm.mssm.edu/lnchub/

Genes (100):
AGR3 AP3S2 APBB2 AR ARPIN-AP3S2 ASAH1 ATOSA BBIP1 BNIPL BTRC C1orf21 CASD1 CEP15 CERS6 CIB3 CLPSL2 COL10A1 COX6C CSRNP2 CYP4X1 DEGS2 ELOVL5 ELP2 ENSA ESR1
EVL EXOC6 FAM241A FAM47E FOXA1 GALNT6 GATA3 GFRA1 GGPS1 GOLPH3L GREB1L HACD3 HHAT IL6ST IRX5 KCTD3 KDM4B KIAA0040 LDLRAD4 LMX1B LONRF2 MAGED2 MAP3K1 MINDY1 MRPS30
MRTFB NAT1 NBPF4 NBPF6 NEBL NELL2 OR13J1 PBX1 PCM1 PCMTD1 PDCD4 PEX11A PEX11B POTED PPM1J PRLR PRRT3 PSD3 PTPRT RAB30 RABEP1 RASA1 RASEF RCOR3 REEP5
SCUBE2 SGK3 SH3BGRL SHISA2 SIAH2 SIDT1 SLC39A6 SMIM14 SPOPL ST8SIA6 SUSD3 SYT9 TBC1D9 TFAP2B TMEM25 TMEM63C TRPS1 TSTD1 TTC39A TTC8 VAV3 XBP1 ZBTB41 ZNF396 ZNF552

Set: LINC00387
